Enterobacteria phage M: curated Gene Ontology annotations
Source: UniProt-GOA
Evidence codes: IDA direct assay

viral release via suppression of host peptidoglycan biosynthetic process (biological process, GO:0039640)
- lys (Lysis protein): involved in, IDA PMID:28894177
